# Cancer cell, Esophagus, Esophageal Adenocarcinoma

Organism: Homo sapiens
Source: CellMarker 2.0
Tissue: Esophagus
Condition: Esophageal Adenocarcinoma

Marker genes (1):
- TGM2 (transglutaminase 2): experiment (PMID 24828664)

Cell Ontology: CL:0001064
Papers: TGM2: a cell surface marker in esophageal adenocarcinomas. Journal of thoracic oncology : official publication of the International 2014 (PMID 24828664)
